# livercancerup

Organism: Homo sapiens
Source: Enrichr library Enrichr Users Contributed Lists 2020
Set type: gene lists contributed by users
Resource: https://maayanlab.cloud/Enrichr

Genes (103):
SSX3 CENPF TTK RGS13 TRIM16L MAGEA2B CEP55 KNL1 TRPC6 SSX1 IGF2BP3 TRIM16 NCAPH MAGEA11 PTTG1 SSX5 MAGEA3 SSX2 KIF4A SULT1C2 B3GNT5 CHRM3 MAGEA2 SSX6P SLC44A5
SLC35F6 HAVCR1 CDH13 PTTG3P SSX8P SSX9P AKR1B10 SLC7A11 EXO1 ESM1 MTBP MAGEA10 MAGEA8 DCAF4L1 NQO1 CAP2 REG3A GJC1 REG3G DCAF4L2 PLK4 CDC25C SSX4B GTSE1 CGREF1
PTTG2 BUB1 SSX2B SSX4 ANLN CDK1 KIF2C CENPI STC2 GPC3 CDKN3 G6PD MAGEA6 TMEM74 SPC25 DLGAP5 KIF14 CENPL MAGEA9B TRIP13 HMMR LPL AKR1B15 KIF4B ATP6V0D2
CENPE SPP1 DNAJC6 DCAF4 BIRC5 NEK2 PLXDC1 HOXD4 MKI67 COCH MMP12 MAGEA12 MELK SPINK1 CELSR3 COL15A1 CCNB1 TOP2A MAGEA4 SSX7 CEMIP MAGEC2 CCNB2 SKA1 MAGEA1
CLGN RRM2 MAGEA9
